Organism: Homo sapiens
Source: Harmonizome dataset HMDB Metabolites of Enzymes
Set type: metabolite
Association: protein-metabolite associations by manual literature curation
Measurement: association by literature curation

Genes (34):
APOA1 APOA4 APOA5 APOB APOC3 APOE CD36 CEL CES1 CETP CPT1A CPT1B CPT2 DGAT1 DGAT2 LIPA LIPC LIPE LIPF LIPG LPL MGLL MOGAT1 MOGAT2 MOGAT3
MTTP P4HB PLB1 PNLIP PNLIPRP1 PNLIPRP2 PNPLA3 PNPLA4 SLC27A1

Gene set: TG(14:1(9Z)/22:5(7Z,10Z,13Z,16Z,19Z)/20:4(5Z,8Z,11Z,14Z))
Link: http://www.hmdb.ca/metabolites/HMDB48357
